# retinitis pigmentosa 103

Organism: Rattus norvegicus
Source: Alliance of Genome Resources disease annotations
Evidence codes: IEA electronic annotation

A retinitis pigmentosa that is charaterized by onset of night blindness and/or loss of peripheral vision in adolescence and that has material basis in heterozygous mutation in the RNU6-1 gene on chromosome 15q23.

Associated genes (1):
- Rnu6-1 (RNA, U6 small nuclear 1): implicated via orthology, IEA based on RNU6-1 (Hsa)

Identifier: DOID:0051094
Parent terms: is a autosomal dominant disease; is a retinitis pigmentosa
